# SM3L.app

Organism: Caenorhabditis elegans
Source: Alliance of Genome Resources curated wild-type expression

post-embryonic cell of pedigree SM3L.app

Genes expressed here (1):
- dig-1 (Mesocentin): (Nematoda Life Stage, in situ reporter) PMID:16887823

Identifier: WBbt:0007342
Parent terms: is a post-embryonic cell
